GO term: regulation of viral entry into host cell
Species: Canis lupus familiaris
Database: Gene Ontology annotations
Description: Any process that modulates the frequency, rate or extent of the viral entry into the host cell.
Identifier: GO:0046596
Synonyms: regulation of viral penetration into host cell
Parent terms: is a modulation by symbiont of entry into host; is a regulation of viral life cycle
Regulates: regulates symbiont entry into host cell
Child terms with annotated genes: positive regulation of viral entry into host cell (7)
Aspect: biological process
Evidence codes: IEA electronic annotation

Genes annotated directly: involved in, IEA (4):
HS3ST5 TRIM62 ACP2 NECTIN2

Further genes annotated to more specific terms (7):
FURIN, TMPRSS2, SMPD1, P4HB, HMGB1, TRIM11, TMPRSS4
